# cxcl3

Organism: Homo sapiens
Source: Harmonizome dataset GeneRIF Biological Term Annotations
Set type: biological term
Association: gene-biological term associations from literature-supported statements describing functions of genes
Measurement: association by literature curation

chemokine (C-X-C motif) ligand 3. This antimicrobial gene encodes a member of the CXC subfamily of chemokines. The encoded protein is a secreted growth factor that signals through the G-protein coupled receptor, CXC receptor 2. This protein plays a role in inflammation and as a chemoattractant for neutrophils. [provided by RefSeq, Sep 2014] (NCBI Entrez Gene Database, 2921)

Genes (7):
- BIRC3 (baculoviral IAP repeat containing 3)
- COL3A1 (collagen type III alpha 1 chain)
- CXCL1 (C-X-C motif chemokine ligand 1)
- CXCL2 (C-X-C motif chemokine ligand 2)
- CXCL3 (C-X-C motif chemokine ligand 3)
- CXCL8 (C-X-C motif chemokine ligand 8)
- CXCR2 (C-X-C motif chemokine receptor 2)
